# ZNF510 (zinc finger protein 510)

Organism: Homo sapiens
Source: ChEA3 tissue library, pancreas
Content: genes co-expressed with the factor in samples of this tissue

Co-expressed genes (300):
TMEM170B HIPK3 CEP120 TRIM23 ZRANB1 FAM169A ZNF25 RC3H2 TRAPPC8 EIF4B ZBTB6 WDR47 SMAD4 MSANTD4 ANKRD13C SPOPL ZNF304 ZNF24 THAP5 PRKAR1A SOCS4 AFTPH ZZZ3 ZFP28 PPM1A
TBCEL ZNF81 SPAST EAF1 ZNF148 CAPN7 DMXL1 SCAF8 CNOT6L USP34 SNX13 ATF2 GOLM2 PIKFYVE PPP1CB KLHDC10 BRAF FBXO30 ECPAS SMAD5 DOP1A DDX6 PJA2 VPS54 EXOC2
UBQLN1 UBR3 SENP6 RAB33B FHIP2A CSDE1 MAP3K2 ATMIN TTBK2 DYRK1A BLTP3B RABEP1 C9orf72 RLIM RANBP2 WDR7 METTL14 DENND6A ZNF658B ZNF227 FEM1B APPL1 ARPP19 EXOC8 RPRD1A
PLCL2 XPO4 EPC2 HIPK1 KDM4C ZNF175 ZXDA EPS15 MED23 FBXO38 SMARCA5 SOS2 ZNF14 SAMTOR CRNKL1 GPRASP2 GPRASP3 RANBP6 SLC25A46 POLR2B SERINC1 ZNF484 ZFR MATR3 PLEKHF2
CDS2 LRBA USP47 ZNF654 SETX RAB3GAP1 DENND4C LIN7C SELENOI SNX30 LYSMD3 EFL1 TOP2B FBXL5 DDHD2 PUM2 KIAA0232 RMND5A DHX40 TASOR BLTP1 BBS12 MED13 MARCHF7 CLCN3
ARHGEF12 RCAN3 TRIM37 VCPIP1 RNF6 G3BP2 MAP2K4 BAG5 PRKD3 KLHL11 RPS6KA3 ZNF407 AKT3 ZFYVE9 UFL1 SLC71A1 HERC1 GPRASP1 LIN54 SMU1 STAG1 FRS2 USP38 AGGF1 PAFAH1B1
RBM27 BRAP ACAP2 MIGA1 BTBD3 UBE2W AKAP11 PTPN11 TNKS SP3 LONRF1 RGS22 LZTFL1 GNA13 FBXL4 TMED8 ZBTB41 MAP3K4 SLC30A9 PPP4R2 DPP8 TNKS2 DNAJC6 THAP9 HCFC2
FYTTD1 MTMR3 LIG4 PTBP3 KLHL15 SNX25 SUCO UBE3A RSBN1 ZMYND11 IFT70A ATF6 NUDT12 GCC1 XRN1 PCMTD2 SS18 ARL15 MAN1A2 ATP6V1A PPM1L ATG2B BICRAL ASB7 ABHD10
MFAP3 NEK4 UHMK1 CCNY CCNT1 HEATR5B GIGYF2 IPMK BPNT2 ZSCAN12 SDE2 RAB30 MIB1 KAT6A STAM2 CYLD RAB39B ZFAND4 LCORL PTK2 GRK3 ZC3H12C PCM1 DNAJC3 VIRMA
HAPSTR1 ITCH NCOA4 SOCS6 GTF2A1 SECISBP2L COG3 BIRC6 ZNF45 FAM199X PALS2 ZNF197 FOXN2 PAM TRAPPC10 MTMR6 ZNF354C NAA30 GTF3C4 RAPGEF6 ZFP1 ZFP3 TBK1 CMTR2 RAD23B
ARCN1 PANK3 POLR2M OSBPL8 PTAR1 SKIC3 RRAGD COPB1 PRDM4 ARMCX5 SHOC2 CREB1 CIPC ZNF627 HSPA13 PIK3C3 PGGT1B GABPA SETD3 VPS13C PARG USP25 TBC1D9 ZDBF2 OBI1
CAND1 ARK2N PEG3 STXBP5L ATE1 MSL2 ZNF624 USP12 PPP4R3B KAT14 ZHX1 PHF3 SAP30L PTEN ZNF322 MARCHF8 SCAMP1 PDZD8 UBR1 ENPP4 POLK MKLN1 BBS10 ZNF776 EIF4E3
